Disease: erythrokeratodermia variabilis
Species: Xenopus tropicalis
Database: Alliance of Genome Resources disease annotations
Description: A skin disease that is characterized by areas of sharply demarcated, brown hyperkeratosis and has material basis in mutations in genes encoding for connexin channels proteins in the epidermis.
Identifier: DOID:0050467
Synonyms: EKV; EKVP; erythro et keratodermia variabilis; erythrokeratodermia figurata variabilis; erythrokeratodermia variabilis et progressiva; Mendes De Costa syndrome
Parent terms: is a monogenic disease; is a keratosis; is a Erythema; is a Genetic Skin Diseases
Child terms with annotated genes: MEDNIK syndrome (1); erythrokeratodermia variabilis et progressiva 2 (1); erythrokeratodermia variabilis et progressiva 3 (1); erythrokeratodermia variabilis et progressiva 4 (1); erythrokeratodermia variabilis et progressiva 5 (1); erythrokeratodermia variabilis et progressiva 6 (1); erythrokeratodermia variabilis et progressiva 1 (1)
Evidence codes: IEA electronic annotation

Associated genes (4):
- gjb4 (gap junction protein beta 4): implicated via orthology, IEA based on GJB4 (Hsa)
- gjb3 (gap junction protein beta 3): implicated via orthology, IEA based on GJB3 (Hsa), Gjb3 (Mmu)
- perp (PERP, TP53 apoptosis effector): implicated via orthology, IEA based on PERP (Hsa)
- gja1 (gap junction protein alpha 1): implicated via orthology, IEA based on GJA1 (Hsa)

Further genes annotated to more specific terms (4):
trpm4 ap1s1 krt59 kdsr
